Organism: Caenorhabditis elegans
Source: WormEnrichr library GO Biological Process 2018
Set type: genes annotated to a Gene Ontology biological process

Genes (11):
- npp-13 (Nuclear pore protein)
- cdl-1 (Histone RNA hairpin-binding protein)
- dpy-28 (Condensin complex subunit 1)
- hcp-6 (Condensin-2 complex subunit hcp-6)
- set-9 (Histone-lysine N-methyltransferase set-9)
- npp-20 (Protein SEC13 homolog)
- npp-10 (Nuclear pore complex protein Nup98)
- scc-2 (Nipped-B-like protein scc-2)
- capg-1 (Condensin complex subunit capg-1)
- mix-1 (Mitotic chromosome and X-chromosome-associated protein mix-1)
- set-26 (Histone-lysine N-methyltransferase set-26)

Gene set: mitotic chromosome condensation (GO:0007076)
